Disease: diastrophic dysplasia
Species: Homo sapiens
Database: Alliance of Genome Resources disease annotations
Description: An osteochondrodysplasia that has material basis in abnormal cartilage development due to mutations in the SLC26A2 gene which results in short limb dwarfism.
Identifier: DOID:14687
Synonyms: DD; Diastrophic dwarfism; DTD; SULFATE TRANSPORTER-RELATED OSTEOCHONDRODYSPLASIA
Parent terms: is a autosomal recessive disease; is a osteochondrodysplasia; is a Dwarfism
Evidence codes: IAGP association of genotype and phenotype; IEA electronic annotation

Associated genes (1):
- SLC26A2 (solute carrier family 26 member 2): implicated, IAGP PMID:10482955; IAGP | implicated via orthology, IEA based on Slc26a2 (Mmu)
